Organism: Pseudomonas aeruginosa PAO1
Source: Gene Ontology annotations
Aspect: biological process
Evidence codes: IEA electronic annotation

Genes annotated directly (3):
- PA1288 (hypothetical protein): involved in, IEA
- PA1764 (hypothetical protein): involved in, IEA
- PA4589 (hypothetical protein): involved in, IEA

Further genes annotated to more specific terms (2):
- PA1887 (hypothetical protein)
- atuH (long-chain-acyl-CoA synthetase)

GO term: long-chain fatty acid transport
The directed movement of a long-chain fatty acid into, out of or within a cell, or between cells, by means of some agent such as a transporter or pore. A long-chain fatty acid has an aliphatic tail containing 13 to 22 carbons.
Identifier: GO:0015909
Parent terms: is a fatty acid transport
Child terms with annotated genes: long-chain fatty acid import into cell (1); arachidonate transport (1)
